# resistance to chemicals: decreased (roridin A)

Organism: Candida albicans SC5314
Source: Candida Genome Database phenotype annotations

Genes whose perturbation gives this phenotype (5):
- NIP1 (translation initiation factor eIF3 subunit c): null, heterozygous diploid, competitive growth PMID:17604452
- PRT1 (translation initiation factor eIF3 subunit b): null, heterozygous diploid, competitive growth PMID:17604452
- RPG1A (translation initiation factor eIF3 subunit a): null, heterozygous diploid, competitive growth PMID:17604452
- TIF11 (Tif11p): null, heterozygous diploid, competitive growth PMID:17604452
- TIF34 (translation initiation factor eIF3 subunit i): null, heterozygous diploid, competitive growth PMID:17604452

Parent terms: is a resistance to chemicals: decreased
